HP_REDUCTION_OF_NEUTROPHIL_MOTILITY
Homo sapiens, MSigDB 2026.2.Hs, Human Phenotype Ontology

Reduction of neutrophil motility. An abnormal reduction of the cell motility of neutrophils. [https://orcid.org/0000-0002-0736-9199]

Exact source: HP:0005400

Members (8):
- CEBPE (CCAAT enhancer binding protein epsilon)
- DNAJC21 (DnaJ heat shock protein family (Hsp40) member C21)
- EFL1 (elongation factor like GTPase 1)
- LCP2 (lymphocyte cytosolic protein 2)
- PMM2 (phosphomannomutase 2)
- RAC2 (Rac family small GTPase 2)
- SBDS (SBDS ribosome maturation factor)
- SLC35C1 (solute carrier family 35 member C1)
